GO term: aldehyde catabolic process
Species: Drosophila melanogaster
Database: Gene Ontology annotations
Description: The chemical reactions and pathways resulting in the breakdown of aldehydes, any organic compound with the formula R-CH=O.
Identifier: GO:0046185
Synonyms: aldehyde breakdown; aldehyde catabolism; aldehyde degradation
Parent terms: is a aldehyde metabolic process; is a catabolic process
Child terms with annotated genes: glyoxylate catabolic process (3); formaldehyde catabolic process (2); methylglyoxal catabolic process (3)
Aspect: biological process
Evidence codes: IBA biological aspect of ancestor

Genes annotated directly (2):
- Aldh (Aldehyde dehydrogenase): involved in, IBA
- CG31075 (uncharacterized protein): involved in, IBA

Further genes annotated to more specific terms (8):
Agxt, CG11241, CG31673, CG4390, DJ-1alpha, Fdh, Glo1, tzn
